Top 500 upregulated genes in mouse lung with SARS-CoV-2 infection (Day 7) from GEO GSE162113
Mus musculus, Enrichr library COVID-19 Related Gene Sets 2021

Study: GSE162113
Set type: gene sets from coronavirus studies: infection signatures, host interactors and screen hits
Resource: https://maayanlab.cloud/covid19/

Genes (448):
Chpf2, Eng, Mcoln1, Pip5k1c, Snrnp70, Ucp2, Pnrc1, Clk2, Rnpepl1, Map4k2, Iqsec2, Mypn, Lzts3, Gabbr1, Thap3, Srrt, Ambra1, Ndor1, Atxn2, Stac3, Cbx7, Ldb1, Madd, Stk11, Phldb1,
Setd1b, Ogdh, Rhot2, Dlg4, Zer1, Rnf44, Ccdc61, Lmbr1l, Crtc3, Scube1, Plekhg4, Rbm22, Atxn7l2, Nkx2-1, Pitpnm2, Rgl2, Mark2, Mmp15, Cdk9, Cpsf1, Eif3f, Prrt1, Tns2, Ndst2, Tead3,
Sf3a2, Tecpr1, Smad6, Srrm1, Adamtsl4, Tgfbrap1, Igsf8, Cep250, Prpf40b, Ncdn, Hdac7, Whamm, Med25, Ctdspl, Tmem94, Foxj2, Grik5, B4galt3, Rps6ka1, Git1, Hs6st1, Hoxb5, Phf1, Rps6kb2, Tial1,
Zc3h12a, Mov10, Dgkq, Acbd4, Sbf1, Mast3, Tle2, Zmiz2, Mnt, Ptpn23, Tmem259, Prr12, Dot1l, Akap8l, Zmiz1, Rab11fip3, Mmp28, Baiap3, Nectin1, Ntng2, Cabin1, Rgs11, Sidt2, Trim65, Scaf1,
U2af1l4, Dpysl5, Itfg2, Kdm6b, Crtc2, Phf2, Fhod1, Eif4ebp2, Xrcc1, Mink1, Llgl2, Adgrl1, Sema3f, Sympk, Safb, Incenp, Cracr2b, Acrbp, Scrib, Slc36a1, Farp1, Tcf7l2, Cluh, Fbrsl1, Slc6a8,
Eef1a2, Dlgap4, Nckap5l, Plk3, Hmg20b, Ccnk, Pcsk4, Zswim8, Atg2a, Gga3, Ephb3, Gtpbp2, Shank3, Tmem63b, Hnrnpl, Polrmt, Plekhm1, Phc2, Slc6a9, Plekhh3, Rin1, Zfpm1, Wipi1, Dctn1, Kifc2,
Gga1, Ints1, Entrep2, Ube2o, Arhgap23, Prickle3, Jun, Gas2l1, Pck2, Zfp36l2, E4f1, Gse1, Arhgef1, Rasd2, Inf2, Llgl1, Wdtc1, Tcf7l1, Fam98c, R3hdm2, Foxp4, Pcnx3, Tox2, Whrn, Nfic,
Cant1, Cbfa2t3, Slc25a28, Ehmt2, Ppp1r13l, Vamp2, Irf2bpl, Phactr4, Trerf1, Izumo4, Arid1a, Rnf126, Ppox, Slc9a5, Ncor2, Scarb1, Slc2a8, Plekhm2, Sirt4, Pde4a, Sirt6, Phf12, Arhgap27, Pitpnm1, Cuedc1,
Als2cl, Samd4b, Capn15, Tbkbp1, Ap1g2, Cnksr3, Mapre3, Myc, Slc12a9, Shroom3, Aff3, Wbp2, Akna, Zc3h18, Acsf2, Setd1a, Vsig10l, Wnk4, Ncln, Ypel3, Tmem201, Cad, Gnao1, Ap5z1, Inafm1,
Rara, Rhbdf1, Dnm2, Kcnc3, Bcr, Slx1b, Erbb2, Pik3r2, Hnrnpd, Hgs, Hoxb4, Proser1, Osbpl7, Cish, Dock6, Iqsec1, Wbp1l, Tsc22d4, Zbed3, Wbp11, Rasgrp2, Fbxw5, Vwf, Rgma, Tbx6,
Ppp1r37, Trim62, Cln6, Zdhhc8, Dennd6b, Dus3l, Bahcc1, Camta2, Hnf1b, Nfatc4, Pkn1, Sh2b1, Rfx1, Atxn2l, Arrb2, Mbd6, Patz1, Tnrc18, Dhx37, Fam43a, Arhgap33, Aatk, Wipf3, Atosb, Caskin2,
Camsap3, Iffo1, Taf4, Arhgef17, Wipf2, Kmt5c, Slc25a22, Sf1, Dyrk1b, Prr3, Fbxl19, Chkb, Prrt4, Bahd1, Prkcg, Idua, Nrbp2, Khsrp, Gpsm1, Krt80, Tjap1, Lrch4, Arhgap17, Pelp1, Alpk3,
Tnk1, Zfhx2, Nfix, Mib2, Mef2d, Sptbn5, Neurl2, Exoc3l2, Mark4, Casc3, Atp13a1, Abcd4, Adcy6, Rnf31, Sema4g, Fus, Rnf216, Zmynd15, Cnnm3, Ulk3, Ybx3, Epn1, Cherp, Spaca6, Ankrd63,
Gigyf1, Rexo1, Furin, Ap2a1, Cic, Cc2d1a, Pigt, Rgl3, Eml3, Upf1, Scap, Mamdc4, Proser3, Brd3, Ano8, Parp4, Npas4, Unk, Bcl9l, Safb2, Mical3, Adamts14, Polr2a, Pard6b, Pdk2,
Bbc3, Pear1, Atat1, Slc25a27, Mfhas1, Tpcn1, Atp13a2, Dtx3, C2cd2l, Col7a1, Rusc2, Fam193b, Crtc1, Brf1, Grina, Nkd1, Pom121, Sp2, Npr2, Abca2, Tmem191, Notch4, Flt4, Slc25a42, Clcf1,
Klhdc8b, Lrtm2, Tbc1d17, Pcdhgc3, Parvb, Adamtsl5, Cnot3, Pabpn1, Crybb3, Jak3, Cdc42bpb, Ccdc97, Slc9a1, Wiz, Fam219a, Sema6c, Ppif, Tchp, Zc3h3, Prrc2a, Cpt1b, Plppr2, Clasrp, Aars2, Adamts10,
Ubc, Leng8, Abcc10, Pdcd6ip, Atn1, Mier2, Abca7, Mapk7, Hsf4, Zfp36l1, Ulk1, Bag6, Megf8, Rere, Mllt1, Zbtb34, Hdac5, Syvn1, Gtf3c2, Actn1, Srebf1, Fbxl6, Cdk18, Ubqln2, Zbtb7a,
Adrm1, Mta1, Lrp5, Brd4, Fbrs, Spry1, Carm1, Ppard, Scaf4, Npff, Sart1, Numbl, Tnk2, Pcgf2, Atp6v0a1, Znrf1, Unc45b, Ccm2l, Sfswap, Smarcd1, Ccdc9, Dnajb12, Ring1
